# KYAE1

Organism: Homo sapiens
Source: Harmonizome dataset DepMap CRISPR Gene Dependency
Set type: cell line
Association: gene-cell line associations by sensitivity of cell line to gene knockdown
Measurement: relative cell proliferation

Esophageal Adenocarcinoma cell line (Cancer Dependency Map)

Genes (1321):
KRTAP3-1, KRT38, KRT26, TNS4, PANK1, KRTAP16-1, KRTAP9-1, GBP7, SERPINA11, IQUB, SAMTOR, KRT37, CASP3, BBS10, ATP6V0D2, CHEK2, ZNF189, ADAM17, CDK14, SCN7A, RBM11, CCDC91, CDKN3, KRT222, PYGO1,
ATXN3L, CYSLTR1, CCR7, ENPP4, KLHL5, EFNB2, KRT39, TINAG, NUCB2, KERA, NPS, NXPE1, ZNF534, ZFAND6, PPID, ZNF202, TDRD12, CFHR5, OLFML1, ZMYM1, KRTAP3-2, SCIN, MAPK10, KRT25, LRRC27,
COXFA4L3, MORN2, BPIFC, SIRPD, MAK, ZNF383, AADAT, TAS2R20, MARK1, ICA1, GKAP1, PIAS2, KRT24, PPP3CC, NFKBIL1, TNFSF8, ZNF404, ASAH1, METTL9, HMGB4, RAP1GDS1, DPP4, SLC25A40, GK2, KRT9,
IL1RAP, TFPI, KRT35, PIWIL1, CCDC122, ZNF345, BST1, PACRGL, SPANXN2, ABCB5, PAM, SMIM19, LCN9, YIPF4, NAP1L2, ACSM3, ZNF480, A2ML1, C1orf54, HMSD, SETMAR, EYS, SPTLC3, ZNF426, LY96,
PGBD1, TAS2R5, LYPLAL1, VEPH1, FAM111A, UGT3A2, CHL1, PLXDC1, IFTAP, ZNF790, ALDH1L2, RNF180, RFTN1, SLC25A21, LGI2, SMIM20, ZCCHC3, USP46, KATNAL2, GLRA2, ZNF567, CYLC1, KRTAP29-1, MAPK8, CNRIP1,
CCNA1, PHTF2, GADL1, REG3A, KRT28, ORMDL3, F5, TSPAN12, ZBED8L, SPAM1, CCDC198, MFAP3, SNRK, TMEM42, PPP2R1B, PTPN4, ZNF529, TAS2R39, PRR16, SOCS7, ZNF709, ABHD17B, FERRY3, ARB2A, SPA17,
CLEC9A, SCN3A, SGCD, RALGPS1, FYB2, UBE2J1, PRKAG2, ZNF776, KRTAP9-9, KRT15, RASSF3, SLC22A10, HEMGN, FDCSP, SERPINC1, IGIP, CDADC1, CEP126, POLR3GL, CFAP47, ZNF311, UBE2E2, HACD4, FBXO25, PTAFR,
TCEAL9, ERLN, TMEFF2, ZNF441, FMO5, TEX12, CD200, SNTN, PANK2, UGT1A5, FRMD4B, AZI2, PJA2, DCSTAMP, SCEL, NEK5, GRIK1, MROH9, MCMDC2, KRT20, TMEM45A, CACNG3, ZNF420, LMX1A, CNGA1,
IFNA8, PCDHGA2, RD3L, TRMT11, YIPF1, MAP2K4, ZNF583, NOXRED1, THRA, PLCL2, GSTA5, ZNF223, FLG2, DMC1, MTMR8, C12orf42, AGR3, TYK2, GRAMD1C, WWOX, KRT12, KCNA4, AMTN, CUTC, ZNF510,
IL7, RBM7, MRGPRX4, CYP4A11, SYCP1, CREBRF, RIMOC1, SYT4, IFT88, MAEL, RGS22, RGS21, BCLAF3, RUBCNL, RSPO2, RBAK, CCDC7, TXNDC16, NEK4, SEMG1, TEX101, TMCO2, SCRG1, SEC14L2, KRT23,
DDIAS, CT83, PIK3R3, IL1RAPL2, FAM133A, LMAN2L, TMEM45B, IL2RA, C4BPB, ATG4A, PNPLA8, SKAP2, TLR7, PCDHGB1, SCN10A, ARMC1, PPP3R1, PPP3CB, KPTN, CDCA7L, AP5M1, PMCH, ATP5MJ, UBQLNL, UBE2B,
GALK2, EFCAB5, CDKL3, SAA4, MAJIN, METTL21C, DDAH1, MAGEC3, SLC38A6, S100A10, PPFIBP2, DEUP1, CYP2R1, ANKK1, EFCAB11, RWDD1, DSC2, PARP16, ZNF175, ZNF681, CCL13, CACNG2, TRIM59, GRAMD2B, CHD1L,
ZNF385D, ZNF737, UGT2B15, CROT, ZYX, DNAAF6, TBC1D8B, PACRG, USP40, GABRG1, SULT1E1, ZNF195, CACNB1, CCL17, TERB2, ZNF222, ZNF679, PSG6, CETN3, FNBP1L, PNLIPRP1, LEKR1, AIDA, IFNG, C7orf33,
BRMS1L, GPR22, RABEP1, ZNF682, AZGP1, SMIM21, TAAR1, TAS2R19, GLT1D1, FAM171B, TLR6, OLR1, CYP4Z1, TOB1, DESI2, EFHB, SH2D1A, IFIT1, PI15, CCDC66, RGS13, CYP3A43, ARL14EPL, DYNC2LI1, PLA2G5,
JUP, EPB41L4B, TAS2R7, STX3, RNF141, CCDC30, ZFAND1, ZNF560, MOXD1, RNLS, ZNF880, TAS2R13, FKBP5, CETN2, IGLL5, BEX3, UBE4A, ZNF814, ZNF418, C5orf22, ERVFRD-1, WIPF2, GNB4, CYP2B6, CD48,
ZBTB41, SELENOK, ANTXR2, NMI, UBE2U, LCA5L, TBC1D19, CEACAM7, KLRD1, CRTAM, ZNF267, UGT2B4, SGTA, DSG4, TCEAL1, C22orf42, ELMOD1, SLC35G2, VN1R1, TRAPPC6B, STARD6, LRTM1, NEMP2, TNFRSF10C, IPCEF1,
MGMT, PDK1, ARPP21, AMPD1, PRAME, PIP4K2B, LASP1, VNN2, IL21R, NLK, KIF3B, RNF133, SERPINB5, TM4SF20, GABRA6, BEX4, HYAL4, UEVLD, FUT9, LSMEM1, ADAMTS9, LIPJ, ZNF555, ASIP, WFDC11,
SLC25A25, C3orf62, DERA, ANKRA2, ZNF484, LDAF1, ADI1, SERPINB8, PROKR2, TMEM237, ARHGAP6, C11orf16, IFT38, TXNIP, TEDDM1, PPP2R2B, SLC25A53, ARHGAP35, PARP11, CKLF, CCDC148, SLC6A4, MTERF1, CARD8, VGLL2,
LACC1, TSTD2, OAT, VPS50, SCGB1D4, RAPGEFL1, CEP19, NPY1R, GPR52, RNF139, CGN, TDRD10, ZPBP, TEX36, PCDHGC5, TIA1, DYDC2, TAF1L, NUCKS1, FSHR, SPATA9, SNX16, ARFGAP3, SLC17A8, TRIM36,
DMTN, CAPNS2, OXNAD1, CEACAM5, SLX4IP, PMP2, CCL11, RFESD, PRLR, HSBP1L1, ECHDC1, FCER2, CSF3, AKT3, EIF1B, TAS2R40, TLR4, PREX2, STX7, PCMTD2, SERPINA6, PBX3, ABCD2, CHD9, R3HDM4,
ST3GAL3, MLF1, GABRA2, C1S, TPH1, TAX1BP1, CDKL5, PLEK, ZNF99, ZNF25, RO60, VCF1, KRT36, NEK7, CNOT6, PI4K2B, AP4S1, APPL1, TEF, KCNIP4, CD53, CYSLTR2, SGCB, DNAJB2, TASL,
IL23A, CTXN2, FMR1, STARD3, LIPN, DRC2, ICOS, HSPA12A, PROK1, RFTN2, RGS7, CRYBA1, EEF1AKMT1, MIA2, ZNF641, RDM1, PEBP4, ZNF684, LEPROT, CPA3, MS4A12, LONP2, SAXO6, PRR14L, SPINK14,
SPINT4, ARL3, FBXL4, MYPN, UTP14C, KRT10, SWAP70, NOSTRIN, RDX, CLN5, CAPZA2, HAPLN1, EQTN, GPR183, MTMR10, CHMP2B, CLVS1, CMA1, CCL7, CRP, CRIPT, RAB11FIP2, KLHL2, USP47, KIAA0753,
ATXN1L, ADK, LYSMD2, TNFSF12, PUS10, GIMAP4, LIX1L, MEIG1, LIPA, GABRB2, C1GALT1, ZNF728, FAM220A, PARP8, TYW3, MS4A6A, C8orf76, ENTPD7, IDS, CMYA5, NXPH3, LRRIQ1, TBX5, DGUOK, SNTG1,
EIF2AK2, EPGN, PRRT2, CDKAL1, RAB28, PCDHGB2, IKZF3, GLYATL1, OOSP2, ZNF823, PCGF2, TBC1D9, PLEKHO1, PVALB, ZFP62, TBATA, SPAG9, TCF7L2, IL26, ZNF518B, CXCR2, RELCH, NANOGNB, ANTXR1, CNN1,
TMEM176B, ASPH, TASP1, PLEK2, ZNF502, ECM2, CLEC4A, MASP1, CPO, ZNF501, NXPE4, CAVIN4, CCR4, RBIS, AFTPH, RAD21L1, LRRC28, HR, ZNF14, NR1D2, CHRM2, RBMS1, S100B, ZNF214, KCNA2,
C2orf15, L3MBTL2, TNP1, POU4F2, GLYATL2, PLPP3, MAP3K7, BSX, ARL6IP1, CFAP210, ZNF493, UGT1A10, APEX1, MRPL30, WDR72, RCN2, SSX2IP, ZNF248, ABCA5, PIGW, HSDL1, FLVCR2, UBXN10, TAAR2, ZNF677,
ITGA10, HS3ST3A1, CRBN, MAPK1IP1L, MIER1, CHD2, DCANP1, FEZ1, IL27, KLB, STAM2, ADAMTS6, SERINC3, COMMD8, RNASE9, DPPA4, VGLL3, SCAND3, PLA2G7, XKR9, ST3GAL6, CALN1, INPP5F, SPEM2, GSDMC,
SLC6A15, TMEM87A, IL17RD, GPCPD1, NXPH1, IL37, RNF217, TMEM184C, LPGAT1, TMC5, MANEA, ZNF107, FXYD4, CCNE1, CPXCR1, CCNB2, SERPINB13, ZC3H11D, LRRIQ3, AGTR2, CCDC152, TULP2, ACADM, FRMPD1, TIMD4,
DAP, SLC28A2, CALB2, LELP1, PLAU, SEC22A, ZNF844, ZNF165, NGF, SRGAP3, ZNF619, DNAJB7, FAN1, MTMR2, EIF4G3, SNX1, GRIA2, CSF1, TCAP, PRR19, DYRK4, IFT57, MS4A5, GSTM2, ARMCX1,
DEK, TCEAL7, SH2D4A, MGAT4D, NEUROD2, CALR, ZNF433, ARL1, KICS2, ZNF585A, F9, GRB10, UBE2G1, TMEM144, PRKACB, KDM4C, PCMT1, TENT2, SLC31A2, CCDC32, PTCH1, AGBL3, KRTAP4-5, CCDC175, HNRNPH3,
LIPK, TNFSF4, RCAN2, CSNK2A2, PIGP, TBC1D32, TPD52L1, ANGPTL3, ZDHHC2, ZNF81, ABCA8, NANP, HYCC2, KANK4, ZNF714, EVI2A, EVI2B, UBE2D1, ZBTB40, DYNLT1, RAD18, DNAAF4, LPAR3, KIAA0586, GXYLT1,
APOL3, ANKRD46, NDEL1, SGMS2, ADNP2, VPS26B, PLA2G4C, KATNBL1, RNF10, TSPAN19, CXorf38, VANGL1, HMGN4, GNAT3, RAD9B, DDX19B, MRGPRX3, PIAS3, PDZRN4, ZNF708, PHACTR2, ERP44, PRKCB, AKR1C2, ENTR1,
TMEM50A, CISD3, LCORL, VTA1, PDE8A, ARHGAP32, CEP76, ATL1, SLC49A4, INHBB, BCO2, CPNE8, TAS2R30, NPVF, RNF182, RIIAD1, RFXAP, PGAP3, FXYD6, IGSF23, LYSMD4, ZNF613, ZNF215, S100P, TMC2,
PNMA2, RUFY3, ZNF540, MTNAP1, ERO1A, CYP2D6, FAM9B, DEPDC7, PRPSAP2, SLC39A14, CTSL, TTLL7, XYLT1, BARX2, MSR1, GPR32, ARSK, ZNF74, LY6G5C, NHS, CABCOCO1, ZNF57, CGGBP1, UVRAG, UBR2,
AKR1C3, CAMK2D, UBE2D2, PRR9, DPF3, IFNA5, MOB3B, PEG3, C1orf185, ARHGAP23, FAM53C, HTR3A, AIF1, CD55, VPS4B, TNP2, TMEM41A, CLCN1, MS4A6E, MAGOHB, THAP2, DYNC1LI1, FAM217B, PCSK2, TXNDC12,
TESK2, USP16, PGM2L1, NUGGC, FBXO43, GPR85, NEK10, CTXN3, DERL2, KIF9, DAZL, ATOH8, WFDC10A, LRRC8C, SPATA17, HIGD1A, PCLAF, PCMTD1, CYP3A5, IFT25, CDS1, C2orf76, APOL1, SMAP2, XIRP2,
FOLH1, MNS1, ZNF160, HIBCH, METTL18, BICD1, ZNF607, RTL3, SLC19A2, CLTRN, FAM120AOS, DNASE2B, RAB2A, FER, TMT1B, SPINK9, FBXL2, SERPINB6, FAAH2, EML4, PMFBP1, SAT2, ZNF439, CCL1, TAF4B,
CC2D2A, KRTAP17-1, TLR10, NLRP7, CSGALNACT2, CTIF, ZNF83, MSANTD4, MAGEB18, ZNF841, TSPAN2, EPB41, PSG8, PLD5, AK1, FAABTP, ZNF354A, ANGPTL5, FCRL4, NCOR1, ANKMY2, C9orf153, PDZD9, PDHA1, MKLN1,
USP14, MAP2K5, NUP42, TMEM132B, IFT56, ZNF782, CCNDBP1, ZNF605, RNF32, CDYL2, SULT2A1, RNASE2, PLPPR5, GABRA4, MTF2, C2orf80, C12orf75, FAM20C, IL21, CD9, GCSAM, ZNF112, SH2D1B, SLC26A5, NBPF3,
APOB, CTSK, KIF3A, CEP57, MPZL3, ITM2B, HDAC9, FBXL20, VWC2L, VAMP4, PTER, CNKSR3, PLPPR1, NDUFS4, PPP2CB, ECT2L, ZBED11, ZNF506, TLE5, USH2A, FSD1L, GPR37, GALNT5, KRT13, SLC16A4,
SNX27, MME, TBCEL, CCDC90B, ZNF654, RANBP3L, HOXC6, TMEFF1, GPR21, IL18RAP, TXLNB, DNAJC21, CCDC39, TMCO5A, COCH, MLF2, MGAT4A, STK17A, AADAC, COL4A3, ECI2, RAD51AP1, SPANXN4, RPS6KA6, UBE3A,
CALD1, SHLD1, ZDHHC4, ZNF571, MMP1, CHPT1, NRG4, ZNF606, NAALAD2, RNF128, PGBD4, BAG4, TMBIM4, LDLRAD3, NRBF2, ERBB2, IST1, NENF, CD86, PGM2, SLFN5, ZNF547, TAS2R8, TRIM10, RAPGEF5,
CEP41, IMMP2L, PTBP3, KRTAP19-6, SDC2, CA8, LRRC52, EPS15L1, HAP1, FKBP15, CNPPD1, COL9A1, RPL22L1, UQCC5, BIVM, GARIN6, DNAJC24, FAM3B, CRISP1, EVX2, ZMYND8, SLC35F5, LRRC39, NSFL1C, RUNDC3B,
CD3E, COX19, KIAA1586, RAP2C, GSDMA, CSRP1, ELOVL6, ANXA3, DSEL, MUCL3, SEC22C, HLA-DQA2, OTUD4, MR1, IKBKG, WASL, ANKRD28, RRP8, TMEM244, KRT14, CHCHD7, TIGD4, ELMOD2, FBXO32, PLEKHA3,
ZNF28, C8orf34, SETDB2, MDGA2, DNAH14, FSCB, ZNF559, ZNF75A, GML, KLHL7, PELI1, LAMP5, GRIK4, CXCL12, SHISA9, OPN5, NTMT2, TPK1, TBX3, CEMIP2, CMTM1, DORIP1, RHBDL2, MTAP, PAPOLG,
SH3BGRL, SLC9A9, TRIM69, PRAM1, GLTPD2, TBC1D5, XKR3, RASSF9, NHSL3, ZBTB34, FRMD3, CFAP69, ADGRE1, SDCCAG8, IFNA10, ECM1, GMFB, ZNF180, PIK3R1, TMEM192, GDNF, ZNF570, ZNF675, GRK5, ERI1,
SCARB2, TMOD4, AOAH, ANKRD45, KRT31, TMEM156, BET1, LRRC4, AHCYL2, NALF2, ABCA10, RPRD2, GNPDA2, POGZ, SMIM13, KRTAP1-1, SUCLA2, LIN7A, SCOC, RAB11A, STK4, TBX15, CFAP90, ADA, SLC35B3,
ZNF280D, CR2, FBXO44, UBE3B, METTL4, BMP4, STOM, SCG3, ADAM32, APOL5, USP4, HBP1, QTRT2, NTS, DCUN1D4, UBXN2B, PHTF1, TTC8, TMEM186, FAM76B, GBP5, RIC3, C1orf141, AMMECR1, ZBTB10,
MMADHC, VAMP8, STXBP5, SNX6, MNT, NT5C3A, SPMIP7, BEX5, SELENOV, C16orf96, MAPKAP1, ITGB3BP, HOXD8, IRAK4, ZNF837, CPNE4, MPZ, LINGO2, TMEM215, CMAS, CASP10, KRT19, SPRR4, PIWIL3, TSHB,
ALDH1A2, DMD, AQP9, SEMA3D, ADAM2, PDZK1, SLC24A5, KLF1, MTRR, STXBP3, PALS2, TMX1, MLLT6, ZNF425, TMEM41B, KTN1, CD244, C11orf42, ETAA1, AP2B1, PLEKHA8, HSDL2, MRPL42, PPP1R14D, SMAD2,
DYNLT2, GOLGA7B, ZNF875, VPS33B, ADAM23, TRIM26, MAGEA1, MTERF2, GBP4, VAX1, TAGLN3, SEMA3C, DNMT3L, LRRC40, TAS2R50, ZNF442, IL13RA1, STYX, MYO1D, ZFYVE16, CSNK2A1, SERPIND1, ZNF429, ME1, CLNK,
VPS29, PAQR8, THAP6, SNTA1, GLB1L, LMOD2, RGS11, TCEA3, MOAP1, CFH, KCNK10, ABHD1, VTN, KPNA4, CNTRL, SUV39H2, SMCO3, NRDC, SUCNR1, CIBAR1, CHRDL1

Link: https://depmap.org/portal/cell_line/ACH-001544
